# BEAF-32 (Boundary element-associated factor of 32kD) (part 1 of 2)

Organism: Drosophila melanogaster
Source: UniBind robust binding sites
Method: ChIP-seq peaks with a well-placed motif match, within 500 bases of a transcription start site

Genes with a site, most supported first (5460):
mRpL10, kis, smo, CG17078, U2af38, Stip1, Ent1, CG11885, CG13692, rempA, Saf6, Pex12, dock, CG3862, S, ast, Pino, TBC1D23, Tfb4, Vps29, CG4896, CG17712, CG17648, Wdr62, CG15356,
CG15362, Su(dx), lectin-22C, Sec24CD, Atxn7, asRNA:CR44982, Taf10b, Taf10, CG2991, NTPase, lilli, okr, CG3558, Ccdc85, Sf3b2, CG17219, toc, Fign, CG8837, Pif1, CG31776, CG2818, CG31955, CG3407, TTLL4B,
Cep97, CG31957, CG3702, Psf2, l(2)k05819, CG3652, Dim1, MFS18, lncRNA:CR45297, Fnta, tank, CG12194, Cf2, CG3008, Rtnl1, Rpn11, tkv, Nin, Bub1, Vps52, Elp4, Lam, Hel25E, CG11030, slmo,
IPIP, CG9150, Pfdn1, CG9175, PDZ-GEF, Aatf, homer, CG13775, CG3430, Rab30, Caper, CG4502, muc, CG7115, asRNA:CR45008, mts, Rack1, CG34132, SmE, CG12375, CG8668, Acbp1, Snx6, Pvr, strat,
mtsh, fy, emb, Agpat2, prg, CG13096, lmgB, lmgA, Oatp30B, RpS2, CG5885, CG4598, Trp1, Pen, Npc1a, Prosalpha6, Pten, Utx, Ufd4, SamDC, da, Grip75, Cog4, CG6144, Lrr47,
Fatp1, CG6443, CG6729, Ubc2, Art8, dUTPase, CG6230, RfC38, CG4751, crol, CycY, Tom70, JhI-21, RpL7-like, CG34164, Rab6, Phae1, bun, Yip1d1, Sfmbt, CG5439, CG43925, CG9426, mRF1, TM9SF4,
CG16890, S{}2327, Adat1, CG16865, Arpc1, Orc5, Smg5, Rab14, l(2)34Fd, Su(H), ck, CG33679, stc, Cul3, wek, Ku80, PRL-1, CG46309, EndoGI, crp, Syx5, CG5861, CaBP1, her, VhaSFD,
BuGZ, LSm7, CG31743, CG32832, CG34313, GCS2beta, CG5131, Dhc36C, mEFTs, CG5674, kel, ncm, Ntf-2r, bsf, ScpX, CG17597, Nak, Tango6, CG17343, Phb1, Top2, cyst, Dpm1, CG10137, ref(2)P,
CG10462, Nf-YB, CG10631, vls, Dm88{}4586, La, RtGEF, 1360{}4718, sky, CG43739, Nbr, Df31, eEF2, CG3651, lncRNA:CR46480, I{}6055, lncRNA:CR45471, CG7791, Gp210, lncRNA:CR44127, I{}5736, BubR1, l(2)k09848, Ttc7, bin3,
Trap1, Bap170, Dpit47, Adf1, Hsepi, PGAP3, chk, CG45092, phtf, Eb1, CG3420, ubl, koi, vimar, CG17002, CG30156, Tsp42Ef, CG11123, CG1602, PIG-G, Drat, Cyt-b5, lncRNA:CR44209, asRNA:CR45131, Rpt1,
DCTN4-p62, U2A, sax, Nop17l, CSN4, Cul4, udd, Nup50, Asap, gcl, CG14767, stmA, FANCI, Dbp45A, CG13742, Prp38, shrb, Rad51D, Rme-8, Uba1, Sting, Vamp7, Sec24AB, CG1513, tea,
Mef2, lncRNA:CR45324, TER94, PIG-N, mRpL42, Jra, Syb, RanBPM, CG12895, trsn, Pef, CG30020, CG12391, Fbl6, CG7741, Egm, Buffy, Roc2, CG13192, S2P, CG43190, Mgtor, Zip48C, PI31, CG8321,
Hen1, Prp8, CG8490, tRNA:His-GTG-1-3, Lac, vis, INE-1{}4971, achi, fra, Sin3A, Galphaq, CG45086, Iswi, Mvk, CG33672, Nup188, CG13148, NAT1, CG13319, CG17019, Cap-G, GLaz, Spt-I, Orc3, FLASH,
CG34315, AQP, CG4627, cnn, Golgin97, cbc, cid, mip120, Roe1, tum, Uba3, mRpL53, CG33155, AGO1, mam, RN-tre, ReepB, asRNA:CR44368, tej, CG8617, Tfb1, Cpsf160, Asx, tra2, CG10139,
Rpn6, ave, Lap1, ckn, aPKC, row, Xpc, CG8152, Khc-73, bdg, ATPCL, Tmem131, Prosbeta1, Rrp42, CG8405, Rho1, CG8414, spin, CG30094, Lis-1, Ptp52F, mrj, asRNA:CR43898, Cdk4, Sod2,
Arp53D, IntS8, Dek, mute, PIG-V, Ehbp1, tef, CG8950, Mov10, Prosalpha5, CG14478, qkr54B, Tes, CG4853, Smurf, CG30105, OstDelta, asRNA:CR44416, aft, Orai, Mapmodulin, CG5098, pAbp, Dgp-1, CR45315,
pen-2, Ote, CG5174, slim, Ttd14, tRNA:Gly-GCC-1-9, CG30122, tRNA:Trp-CCA-2-2, MFS15, CG15099, CG15117, botv, CG10737, hppy, Fkbp12, CalpA, hts, CG11200, Nnf1a, HnRNP-K, CG9945, Hil, CG11180, FAM21, CG10543,
Sou, RIC-3, shg, cpa, Rbpn-5, CG34396, Gar1, mago, Tmtc3, CG30389, LSm1, Xpd, tud, tRNA:Gly-GCC-1-13, MFS16, Panx, CG9485, CG10494, Tbp, CG9304, CG13501, Snp, mei-S332, Vrp1, Vps35,
Gp150, pgc, T3dh, Rtf1, lncRNA:CR44759, qkr58E-3, PolE4, mRpS29, CG4554, CG4610, RYBP, robo1, CycB, RpL23, CG9849, Golgin245, CG13551, lncRNA:CR44784, pita, Alg3, kcc, Galphas, Pask, Phm, Chi,
MAN1, RpL12, lncRNA:CR44814, snama, spag, CG42568, DnaJ-60, mRpS17, Nop60B, CG4612, Brca2, CG4622, ATPsynF, CG3548, CG3663, ND-19, CG30161, Usp15-31, RpL41, NaCP60E, pain, CG3760, CG3776, RpL19, zip,
CG6845, DIP2, wac, CG32344, Ptpmeg, mth, CG3402, RabX6, CG32483, CG13896, Sf3b3, snoRNA:Psi18S-1086, trio, CG9205, indra, CG9166, Ptp61F, Psa, PolD2, CG13933, Cdc37, dlt, alpha-Spec, Mfap1, CG12182,
CG16985, MEP-1, CG42245, Non2, Mrtf, CPT2, PAN3, CG32486, Asciz, CG32280, MnM, Girdin, Hsp83, CG14965, ZnT63C, PIG-C, CG12016, Dpm2, kst, Drsl6, Ythdc1, CG12010, CG14971, Scsalpha1, CG10866,
Ras64B, Rop, Syx17, CG32243, CG11357, HDAC1, Src64B, bc10, l(3)psg2, Sse, DnaJ-1, Bre1, mad2, tant, MCU, dikar, tow, CG10077, CG9948, msl-3, BBS1, Cdc27, wrm1, wrm2, Srp19,
qm, CTCF, Quasimodo{}947, Quasimodo{}6174, smid, SMSr, lqf, CG7457, HP4, CG8209, Nmt, cert, CG7182, GAPcenA, Idh, mkg-p, CG13667, Tpt, CG6983, foi, GstO1, rhea, CG43783, orb2, Use1,
Klp67A, CG4452, Shc, Atat, CG3448, ghi, CG3335, fry, CG16717, Ubc4, CG16711, Naa60, I-2, CG10809, CG11811, JIL-1, Ube3a, CG7600, CG7394, Mob2, Apt1, Pi3K68D, CG14130, CG32095, CycA,
Pop2, CG6928, CG11560, ND-SGDH, RhoGAP68F, Sms, INPP5E, CG10616, CG32112, Hip1, Sf3a2, CG42588, CG10948, Wbp2, Cul6, CG8745, DCTN1-p150, CG8833, Hsp110, asRNA:CR42871, CG34039, asRNA:CR44843, RecQ5, dlp, CG5114,
Plp, GlyRS, sstn, Cep135, Pdi, CG13454, CG12301, mrn, CG7650, DCP2, dbo, CG12713, CG10516, Brr2, mib1, SsRbeta, Abl, Dbp73D, BS{}1017, Ogdh, Fit2, beg, COX7B, Sec3, CycT,
Pep, CG7484, Ndfip, Krn, CG7430, CG5290, Nufip, Atg3, ftz-f1, lncRNA:CR45939, Cat, RpL26, MESR6, Naxd, CG14079, fal, INE-1{}4715, CG9300, Ltn1, asf1, l(3)76BDm, Deaf1, Fibp, kto, Usp32,
Rab8, Nca, CG7646, kug, Rbbp5, eRF1, kin17, Las, Psn, CG3618, Pka-R1, CSN3, CG11456, CG10565, chb, Ilk, Trmt112, ppl, Pc, Tsr1, CG5664, Syx7, M6, Glg1, Wnk,
eIF2A, P5CDh1, Hem, IleRS, CG14450, CG11367, beta-Man, INE-1{}3618, INE-1{}3619, aux, CG14641, Vps24, CG9795, CG9776, INE-1{}3661, Cont, eIF3a, CG1074, INE-1{}3806, rpk, Dlip2, eIF3f1, S{}1208, CG14657, Cdep,
Prosbeta2R2, CG1116, Mms19, Kat60, CtsF, asRNA:CR44019, CG2519, CG2926, Rga, Atu, Dph4, RpL13A, Spec2, Madm, Sym, jagn, Sec20, dgrn, Pak, CG10286, gzl, CG1307, twr, CG10055, lap,
lds, CG10445, Pbp95, CG11035, unc-45, CG7878, CG7800, CG9636, CG18749, CG33722, Sgt1, CG7483, CG11737, mRpS18A, CG31460, Mkk4, SLIRP2, CG11980, CG31100, D1, Vps15, Ibf2, Ibf1, TrpRS, Vps16A,
CG8149, mRpL47, CG8176, Kdm3, Scm, hyd, snoRNA:Psi18S-1275, RpS29, Art4, Fancl, Npc2e, CG6325, pug, CG14683, CG46459, CG31278, Cap-H2, MED7, CG6621, SdhC, Tctp, CG4820, RpS25, CG17734, CG5214,
RpL24-like, CG5276, CG17230, wkd, CG6791, Zaf1, CG14711, Sbf, Kyat, CG12213, GC1, Cog1, CG10038, MBD-R2, CG17207, Desat1, CG46427, CG18549, trus, Past1, grsm, Spc25, Paip2, pic, timeout,
Dpm3, B52, flfl, Afti, ATPsynE, Meltrin, kibra, eff, jvl, CG42788, CG31344, Caf1-55, Set, FBgn0263740, FBgn0263755, Cp190, CG4338, Fkbp39, Cyfip, Surf4, CG31301, Cog2, Trax, Ccm3, CG6136,
asRNA:CR45891, Sap47, Rbf2, CG32856, Akt, Mhcl, asun, bor, pad, SF2, Manf, CG14879, Pak3, Der-2, CG10340, Fas1, Irc, Sf3a1, bdwf, Patr-1, Sur-8, osa, Odj, CG7168, Mdh2,
moi, Ada2a, Polr2D, Tgs1, eIF1A, Vps39, CG14312, CG8064, Wdr37, FBgn0264816, CG31122, qin, CG31229, Epg5, EndoA, Mpc1, gukh, snRNP-U1-C, cdi, FBgn0259704, FBgn0259705, vib, Hs6st, MED25, Regnase-1,
Orp8, EloB, Srp14, Cdk2, mir-995, FBtr0304199_df_nrg, FBtr0304200_df_nrg, CG31195, Fancd2, RpS30, Atpalpha, RhoGAP93B, CG5793, slmb, SNF4Agamma, Smyd5, Oga, CG3308, pre-mod(mdg4)-T, pre-mod(mdg4)-Z, pre-mod(mdg4)-K, pre-mod(mdg4)-L, pre-mod(mdg4)-P, pre-mod(mdg4)-J, pre-mod(mdg4)-I,
pre-mod(mdg4)-B, pre-mod(mdg4)-G, pre-mod(mdg4)-H, mod(mdg4), sp3, PolA1, FBgn0083984, pit, Sar1, CG43342, CG5346, wfs1, Nup133, p53, Ublcp1, sav, CG31457, wda, Pex11c, Rpt5, RanBP3, CG33111, eIF4G2, sba, CG31141,
CG13603, CG5902, CG5510, Spps, CG13609, CG34290, Uck, BRWD3, Pp1alpha-96A, Ppox, tok, CG13630, asp, CG5808, Saf-B, CG7006, Osbp, ssh, Nmnat, Hr96, EMC6, Ythdf, bai, CG11790, Stt3B,
CG11839, Saysd1, Alg9, Nup358, Npl4, Tnks, RASSF8, RpL27, Tsp96F, SppL, Lnk, Nf1, gro, RpL34a, Trmt61, His2Av, ball, CG6066, CG5880, PolA2, CG31064, dsd, Tusp, Prp39, snoRNA:291,
CG1647, WASp, CG33203, Doa, eIF4E6, CG1951, Bicra, Atg14, Rpn2, Slbp, Brd8, Cisd2, Usp1, Trc8, alph, Naa40, CG18731, Atg16, CG15525, CG11504, Nlp, Nph, CG7920, janA, Sry-alpha,
Sry-beta, CG15535, mRpS18C, Sap-r, Gcn2, Ugt35D1, CycG, Zmynd8, CG1910, nero, sip3, betaGlu, Acf, Mccc1, heph, Crk, Cr1a{}1703, Taf3, ND-49, gw, CG11360, PlexA, TART-A{}4601, ninja-Dsim-like{}5478, HeT-A{}6281,
HeT-A{}6282, ewg, CG3777, CG13373, ebo, Mybbp1A, RpL36, su(sable), Dredd, Roc1a, SkpA, Hmt4-20, fz3, Rbf, CG11398, CG3638, Naa30A, CG11409, CG11417, CG12773, Ns3, Rab27, mei-38, inc, dor,
hfw, CG3740, a6, Adar, prage, trr, mRpL16, wapl, ND-B14.5A, Nmd3, CG17776, crn, CG2924, z, boi, Tsp3A, Seipin, Spg7, Lint-O, fs(1)Yb, CG2701, CG14270, CG10803, CG2875, CG2938,
Glos, Vap33, Cmtr1, CG15375, Nsun2, dgt4, GlcAT-I, mRpL33, norpA, CG3626, mir-982, mir-303, FBtr0304271_df_nrg, FBtr0304529_df_nrg, FBtr0472740_df_nrg, rb, CHOp24, Alms1a, pon, CG32772, CG4041, Hgsnat, CG44774, CG32767, snf,
Cdk7, Rnp4F, spoon, Mlc-c, Pop1, mir-3645, FBtr0309643_df_nrg, FBtr0309644_df_nrg, CG4119, Sirt4, Snx27, lin-52, GAA1, mof, Usp30, CG16721, Grip, raptor, asRNA:CR44959, Spx, Rbcn-3A, Josd, CG12219, CG3847, PpV,
Pat1, Cdc7, CG3226, C3G, pod1, Nf-YC, xit, CG14434, CG43736, CG4615, unc-119, Hira, bys, RpS6, snz, hdm, Ykt6, RpS14a, Dhdds, sws, Upf2, CG1571, Gclc, CG2116, CG2147,
CG15343, CG1636, Nrg, CG12112, Trf4-1, CG12081, Caf1-180, Rubicon, Moe, CCT2, Bx42, Arfrp1, CG7065, lncRNA:CR44517, NdufA3, INE-1{}4700, CG12118, CG12121, Larp7, mxc, ric8a, Cfp1, Aladin, RpS28b, Gga,
Lst8, Ptpmeg2, l(1)G0289, Psf3, Neb-cGP, CG2887, PPP4R2r, ras, stx, BTBD9, Atg8a, sesB, Ant2, sofe, CG2186, CG1637, Rpt3, CG11122, SrpRalpha, CDK2AP1, l(1)10Bb, Gapvd1, Kap3, CG34348, Pa1,
hop, Tim8, dlg1, HP5, Evi5, CG2247, CG1703, Ptp10D, PhKgamma, FucT6, mir-9370, FBtr0445463_df_nrg, FBtr0445464_df_nrg, CkIIbeta, CG10347, ATP7, Nrd1, CG1847, CG10353, SelG, Upf1, mdu, Tomosyn, Agpat1, Flad1,
Brms1, CG4645, hep, Chpf, CG4318, CG4332, sno, CG15743, HDAC4, CG1764, CG1622, Prx2, CG1640, Rbp1-like, Tim9a, CG11178, Ndc80, BthD, tth, Tango2, CG2691, NFAT, Nadsyn, g, CG32625,
Rtc1, mud, CG14414, rut, eag, CG9030, Cox17, CG5877, Top1, Prp5, Ahcy, Scamp, shtd, CG6294, CG6299, CG6340, HUWE1, MagR, CG12379, mRpL3, sordd1, CR44383, Chc, lncRNA:CR32582, INE-1{}3538,
CG16952, shi, exd, eIF5, CG46312, Nipsnap, UQCR-14, ERp44, CG3632, U2af50, PIG-Q, CG9992, CG4239, Cdc50, rngo, SMC3, Ubc7, CG9784, Nup153, mbt, CG32573, CG42512, r, Nemp, Axs,
Rai1, CG13005, CG13001, RhoGAP15B, Ubr1, baz, Ankle2, X11L, RhoGAPp190, par-6, CG8188, raskol, Socs16D, CG32554, mnb, Swt1, CG43229, CrebB, Ggt-1, CG7101, htk, CG7322, Usp39, CG7326, Dora,
CG7332, Flacc, CG7914, CG14194, Ulp1, Pfrx, RpS10b, CG14207, CG14210, Naa20A, MKP-4, Ssu72, COX6B, CG18809, CG33932, Rpp20, CG12702, Hers, Rab35, Phf7, Rab10, CG17068, HERC2, Pp4-19C, cactin,
RhoGAP19D, Tak1, Ntf-2, Abca3, Rpt6, INE-1{}6146, Dd, CG1486, dod, slgA, asRNA:CR45612, S6kII, asRNA:CR45009, Coa7, Rab21, galectin, asRNA:CR44987, Creld, ND-15, Dus1, Spp, nAChRbeta3, Clp, PGAP2, Plap,
CG31922, CG5126, Tgt, cpb, Got2, Npc2a, Uch, CG34174, CG15387, sau, HemK2, Snapin, Tnpo-SR, CG8814, Ifrd1, Ts, alpha4GT1, Prp40, Spindly, IFT57, CG17612, CG15432, Sfp24F, CG15439, Secp43,
ND-B8, RpL27A, mxt, CG11927, Gmd, CG3792, Pgant5, CG5828, ifc, CG9135, Cpr, Pez, epsilonCOP, KFase, Sumo, mdg1{}5628, milt, mEFG1, CG5149, gudu, LanB1, Wwox, RpL36A, PGAP5, Scgalpha,
wol, CG7840, Ostgamma, Mettl14, CG17292, asRNA:CR45341, CG13390, CG17294, AlaRS, dachs, CG13097, PIG-U, CG4364, CG4537, CG34183, Bka, snoRNA:Me18S-A1576, Uhg2, RpL7, Ripalpha, chico, Sps2, Cnot4, Mdh1, RfC3,
STUB1, INE-1{}6203, RluA-2, EMC3, Dpy-30L1, Wdr59, Reps, l(2)gd1, CG33695, mre11, CG5446, Trm1, eRF3, SC35, CCT4, CG6153, CG15484, CG6180, beta'COP, CG9302, Ing5, CG7099, p38b, PolG2, Polr2C,
GatC, CenG1A, mRpS23, CG33090, dao, mRpL4, chif, CG4455, Hyls1, Trpgamma, grp, squ, INE-1{}3318, Cyt-c-p, mdy, BicD, Sgt, cass, CG15160, ssp3, Nedd8, Ttc19, Acn, CG10470, Dus4,
CG10561, Alp12, CG13085, Pax, CG10194, CG18094, swm, Ctu2, Taf13, nesd, CG31678, IKKepsilon, Tsp39D, Cul2, step, Tif-IA, G6{}549, Marf1, Haspin, INE-1{}2739, CG17508, CG17266, Rpp25, Rab2, Mob4,
Mccc2, az2, INE-1{}3061, Gdap2, Gapdh1, PolZ1, Cul1, CG12159, lig, CG17977, Pabp2, CG42516, Pbp49, Lnpk, rgr, FBgn0033356, Tom7, FBgn0053199, Myd88, CG1902, CG30338, CG1648, CG34033, eIF3j, CG1407,
CG12129, oys, COX7C, 14-3-3zeta, RpLP0-like, Ccs, Caf1-105, CG11777, CG42336, E(Pc), rho-7, CG8298, 128up, CG43191, CG8778, ZnT49B, CG17574, AspRS, Nmda1, ATP8A, Nadk1b, PheRS-m, CG8613, SMC2, Ercc1,
Vha36-1, CG8187, CG8366, Ufc1, CG8399, CG15706, CG15701, Ufm1, Sply, CG6984, Bap55, Lhr, Uhg1, snoRNA:Me28S-G3081a, Snx16, CG4975, CG4984, Ubc10, CG5033, thr, CG5757, Dlip3, CG5726, nopo, mir-11182,
FBtr0472930_df_nrg, imd, Dp1, Gint3, CG42306, Phb2, MetRS, CG15084, Hacl, MED8, CG8929, Mgat1, asRNA:CR44653, exu, galla-1, grau, CG9346, CG15653, mRpL54, Rae1, GlcT, Plekhm1, ari-2, Cdk9, bonsai,
CG2852, vir, Ice1, Dcp-1, Pym, Cpes, CG5569, ken, CG5339, Lpt, Nap1, SERCA, CG10904, CG3065, mr, Ak2, CG3356, INE-1{}2873, FBgn0265193, CG2765, Mtch, CG34140, Mkp, rno, mri,
Atac3, klar, BORCS6, Usp10, Nt5a, Ctr9, hfp, Pcyt1, CG32313, Cht2, CG8001, ecd, BtbVII, CG12012, ntc, IntS10, CG32264, enc, CG14995, Ack, TM9SF3, CG10576, Txl, PolE2, CG5592,
Rcc1, D19B, CG43293, sfl, Vps8, pst, Sec63, Pdp1, RNaseX25, nmo, Pop4, Rab19, Arl5, CG13671, ergic53, CG5653, CG5021, Srp68, pix, eIF4E1, simj, RpL10Ab, snoRNA:Psi18S-920, vers, ssp,
yps, CG10418, ArfGAP1, CG11263, INE-1{}2715, MICAL-like, snoRNA:Me28S-A774b, RpS12, Syx13, CG11279, Tgi, Liprin-beta, Vps36, Ptip, CG6650, endos, stwl, mop, Helz, Prosbeta2, mRpL39, CG7739, SCCRO, mbf1, Smn,
CR43727, l(3)73Ah, asRNA:CR45895, Prosbeta6, Su(P), CG4101, asRNA:CR45865, CG9705, mus302, Pop5, CG5577, MYPT-75D, Capr, arx, CG6843, CSN1b, Prp6, Chd3, CG33062, Kap-alpha1, CG14104, trc, CG32221, Papss, FRG1,
SCCRO4, Pex23, Prim2, CG5199, Uhg8, FBgn0036998, CG32428, Pcif1, CG3634, HIPP1, VhaM9.7-b, COX8, Syn1, CG7139, INE-1{}2170, CG7133, RpLP0, CG7130, l(3)04053, CG7369, lncRNA:CR46475, Cr1a{}1607, INE-1{}4532, Cr1a{}5145, gypsy8{}5279,
Cr1a{}5908, lncRNA:CR46483, lncRNA:CR45181, CG14646, CG9853, Karybeta3, Enoph, Hph, CG1172, mia, CG12171, MTA1-like, Sec23, Xe7, Atg17, Sec8, Rpn5, Hat1, TfIIFalpha, CG1024, Ufl1, CG1943, tRNA:Gly-TCC-1-2, CG31493, Prat,
tex, mir-4918, FBtr0309673_df_nrg, Arl2, COX7A, Atg13, stck, bel, CG8036, tRNA:Tyr-GTA-1-8, Cks85A, TMEM216, CG9801, Nasp, CG11975, E(var)3-9, tgo, Aduk, pasi2, alpha-Man-IIa, Task7, GstZ1, Ras85D, Rlb1, CG9386,
BckdhA, CG9393, Vps45, Kap-alpha3, Son, Calr, trbd, dmt, Pnn, CG8478, Snap24, FBXO11, CG12811, ohgt, Irp-1B, Rrp46, aurA, CG3281, KLHL18, GCC185, CG5196, Dip-C, sncRNA:649, pps, CG31342,
HtrA2, mRpL11, Nup93-2, CG3817, Tm1, MRG15, Atx2, CG4287, CG5516, Ttc1, CG14882, CCT3, CG18213, Trm7-32, GckIII, CG14322, CG31251, CG31360, pasi1, CG12321, MED17, mTerf5, Non3, 14-3-3epsilon, CG7156,
l(3)05822, Dlc90F, Polr1E, CG42613, dnk, Smu1, CG6005, CG14286, CG5555, myd, Aptx, Ino80, CG4424, CG4854, CG4360, Sirt2, Stat92E, Rab11, CG3337, Nelf-A, E2f1, Pfdn5, CCT1, tHMG1, CSN6,
Efa6, Irp-1A, asRNA:CR45648, CG45049, Rab7, Epp, SMC1, Myo95E, TBC1d7, Spase22-23, jar, CG13623, ana1, Syx18, atl, CG11791, shams, CG11920, Mocs2B, Clbn, Mocs2A, CG4553, MED28, XNP, CG5116,
CG42488, CLS, CG5815, gb, CG3368, Hmu, bigmax, mino, NSD, BOD1, CG4951, Moca-cyp, Apc, spg, Sirt7, asRNA:CR46107, Mesh1, Bub3, Cap-D2, CG7903, Sas-6, RpL32, CG7943, CG15536, CG2224,
CDase, CG2246, CG31021, CG1542, Zwilch, CG15561, gammaCOP, RpL6, Map205, Cr1a{}4777, pan, Hcf, MED26, eIF4G1, Actbeta, Cadps, RhoGAP1A, lncRNA:CR45473, tyn, G9a, CG3038, CG3156, CG18273, spdi, Lztr1,
CG43867, CG3704, mus81, su(w[a]), 412{}12, CG11403, ssx, AMPKalpha, sta, CG14805, CG14817, arm, CG11596, Vinc, Grp170, mRpL14, tko, eIF2Bbeta, CG2694, CG2685, NO66, Cbp80, Torsin, Pp2C1, PGAP1,
CG33080, CG32756, Top3beta, wuho, Mcm6, CG3198, Pink1, CG44303, CG14442, sov, lncRNA:CR43496, CG14435, Tmf, INE-1{}3556, fz4, Acat1, CR33222, dpr14, mahe, IntS4, Crag, CG12659, Ogg1, Ppt1, Rbm13,
CG7246, HP1b, CG32708, BCL7-like, Zdhhc8, CG15317, CG34408, CG2909, alpha-Man-Ia, INE-1{}5324, Hmr, CG2124, CG1582, CG15208, CG2076, Hsp60A, Dlic, rtv, INE-1{}5882, bif, Vlet, prtp, lncRNA:CR45618, Hsc70-3, p24-1,
CG1824, Sec16, CG1463, Fpgs1, CG2200, Bap60, CG12096, Remo, RpS15Aa, CG1662, Ype, CG12177, mus101, Mrgn1, CtsB, amrt, inaE, mRNA-cap, mRpS25, INE-1{}2999, sbm, CG32590, Flo2, RpL37-1, dah,
HDAC6, CG9114, Gmap, CG9215, CG8097, CG8191, PGRP-LE, ArgRS, CG8578, Myb, CG46440, tay, FBgn0259700, eas, CG9921, mei-41, TH1, eIF2alpha, CG4949, ND-24, corolla, Taf9, CG15814, Spt7, Taf8,
Ing3, CG18259, CG6961, S6KL, Idh3a, CoRest, Tao, CG14220, Shawn, CG9581, CG9578, sw, Ddx56, INE-1{}6149, Usp2, wap, CG14613, invader1{}3257, CG12576, Cp110, ATbp, Zir, lncRNA:CR44218, CG11555, mbm,
lwr, uncNacbeta, CG2794, CG13949, PNUTS, l(2)10685, CG17650, insv, Drp1, Vps53, Cox11, asRNA:CR44793, sip1, CG11149, Gpdh1, Sfp26Ad, CG9044, Fbw5, CG9147, Daxx, Sec61alpha, lncRNA:CR45463, Nhe3, Atac1, Hmgcl,
Ndae1, Wdr82, CG13384, Dad1, lncRNA:CR44991, CG9515, RpL13, Dref, eEF1delta, gny, CG17768, Ir31a, LSm-4, SmB, KdelR, Nse4, CG6724, ATPsynG, SCAR, Dlg5, CG4970, CG14931, Vha68-2, Tpr2, Cse1,
AspRS-m, osi, tweek, Lrch, CG10333, CG10376, CG10343, Jwa, CG31800, mib2, Catsup, l(2)37Bb, Rpn3, RtcB, CG10195, CG13084, CG10132, lncRNA:CR43363, Pmvk, Kua, CG10949, Arpc2, Fs(2)Ket, pths, G{}4812,
invader1{}2034, CG40191, INE-1{}4329, Atf6, INE-1{}5080, INE-1{}5091, Pngl, INE-1{}1748, Eaf, mRpL52, CG12107, phr, CG30383, slv, coil, Socs44A, Rs1, RagC-D, Su(var)2-10, Mad1, Drep2, Nt5c, Not1, lncRNA:CR46257, Smyd4-1,
Urod, CG12929, RpL31, hebe, CG1663, CG12128, lncRNA:CR44294, magu, sel, CG1371, dmpd, Nop10, mms4, Lsm10, RpS15Ab, CG9067, Vhl, Polr3B, Oda, SmD3, CCT5, CG8839, ana3, Nup54, ox,
Dgkepsilon, CtsL1, Rpn13, beta4GalNAcTA, conv, Sps1, Sec61beta, CG10151, ND-B15, CG33506, CG7639, GPHR, CG11807, CG8195, CG8388, CG8389, Got1, CG4282, CG30096, wcd, CG4927, RpLP2, NiPp1, CG6805, Paip1,
Dark, Nup75, CG42518, MED9, CG15073, fest, Fak, Spt5, Magi, CG9406, Egfr, CG30289, ND-B12, CG4294, RpS16, Mtmr6, AIMP3, Ssrp, CG5543, cN-IIIB, Nurf-38, Start1, Orc4, CG12849, uzip,
asRNA:CR45806, CG42554, Dci, cue, PIG-Wb, Gk2, mu2, Cnb, Spn, dos, CG2162, Usp5, rasp, RpL28, eIF1, CG12766, asRNA:CR43916, RfC4, CG1316, srw, CG15019, Yod1, Srp54k, Gen, mthl2,
sncRNA:CR43603, fmt, CG7376, velo, Sbds, pbl, CG8281, ldbr, GAPsec, Zasp66, Cdc6, phol, CG3552, asRNA:CR45873, ND-13B, mRpL20, Icmt, Srrm1, Meics, ssp2, Nxf3, nuf, CG12316, dop, sff,
CG5235, ClC-c, Serinc, tra, Mo25, Baldspot, Dab, Lasp, CG43954, kud, Zcchc7, CG7730, CG7724, Crtc, CG7460, mus304, Polr3D, CG32196, hpRNA:CR32205, CR33255, CR42838, hpRNA:CR32207, CR42842, CG14102, Ir76a,
Rpn1, fbl, CG5498, CG33969, CG11396, Alg11, CG11247, Polr2H, CG14561, EMC4, Arf1, asRNA:CR45969, lncRNA:CR43967, INE-1{}3706, INE-1{}4074, lncRNA:CR45180, lncRNA:CR46250, eIF4B, cpx, lost, lncRNA:CR45187, Lipt2, CG14650, Hus1-like, ctrip,
Gmppb, noi, Vha26, INE-1{}5835, alphaTub84B, Tailor, alphaTub84D, Rtnl2, CG2747, CG10903, CG9667, Arl8, PolI, asRNA:CR45549, Dhod, Sys1, CG11964, beag, Ada, rump, bocks, CG8312, CG9427, CG8319, Tti1,
Mcm5, Art1, ninaG, Sptz, DCAF12, Spt3, Vha55, Snx3, yellow-f2, CG7488, trx, VhaPPA1-1, Spn88Ea, ATPsynO, CG5478, blp, mor, Hel89B, IKKbeta, CG5013, lncRNA:CR45212, mtSSB, ema, CG14883, nonA-l,
Keap1, kuk, m-cup, Det, Prx3, PGS1, gwl, subdued, MICU3, lncRNA:Hsromega, INE-1{}5764, Idh3b, loco, wake, CG17625, Gclm, Rad60, EloA, Ndc1, Tsc1, GatB, mora, Cftr, Polr2L, Mink,
GlnRS, RIOK2, Gnpat, Ssadh, Sld5, CG14543, Tsp97E, pll, TfIIA-L, CG10011, eEF1gamma, CG2310, Diedel, Zip99C, CG34133, eIF2Balpha, Vps13B, ZIPIC, RpS7, mRpL32, qless, rod, pygo, faf, CG2126,
lncRNA:CR46488, Asator, CG46466, 297{}4039, 1360{}4075, INE-1{}3966, Hinfp, CG13364, lncRNA:CR45475, CG16989, CG14795, CG32809, CR14798, Gcna, MED18, Pgd, Raf, mei-9, HLH4C, mRpL30, dhd, TrxT, CG3149, Efr, Ubi-p5E,
lncRNA:CR45530, CG15891, CG3815, ND-ASHI, Fum1, CG4558, ND-MNLL, p115, CG45089, snoRNA:Or-aca2, Ubr3, Trxr1, PIG-T, lncRNA:CR44507, lncRNA:CR44508, e(r), c12.2, c12.1, CG1628, CG2061, Met, RPA3, Usp7, mRpL49, CG11158,
CG11134, CG42271, CG14408, Grip128, Alg14, CG9213, INE-1{}3528, CycD, vap, CG12698, nonA, FBgn0267912, RpS19a, Rok, DENR, CG4880, RpS5a, CG42854, Nt5b, wgn, pcm, ND-18, Tim9b, Pstk, Ubqn,
dome, Alr, lncRNA:CR43838, CG1532, lncRNA:CR43656, INE-1{}3786, CG17163, CG17168, su(f), Nle, Sf3b1, Bem46, Chd1, CG3277, cype, Cap-D3, Coq6, mmy, IFT52, COX5B, MME1, CG31908, CG13784, asRNA:CR44989, tRNA:Asp-GTC-1-6,
alien, CG18661, Pka-C1, hoip, Taf11, und, mtDNA-helicase, CG4594, nmd, CG5390, CG4968, CG5355, TTLL4A, Ski6, CG16812, CG16957, mTTF, asRNA:CR44850, Uxt, PolD3, Mtr4, CG3793, Socs36E, Fas3, CG10428,
l(2)37Cb, l(2)37Cd, brat, Polr1D, Hasp, spi, msb1l, COX4, G6{}4588, Cen, CG2617, Pomp, Nthl1, INE-1{}5331, Lamp1, 1360{}504, INE-1{}2259, INE-1{}6082, Nubpl, lncRNA:CR43765, CG12547, lncRNA:CR46478, d4, INE-1{}2485, Quasimodo{}2531,
CG10465, micropia{}3400, lncRNA:CR45472, gypsy12{}2213, geminin, CR12842, CG33914, Pgant3, CG17985, CG30491, Gasz, lin, Pgi, asRNA:CR44069, Lsm11, Marc, CG12744, peo, INE-1{}3636, Pfk, CG11825, CG33474, Fpps, CG7745, CG34229,
GalT1, spt4, nemy, ValRS, Kdm4B, bbc, Polr1A, Blos1, CG8093, CG11808, caly, CG44242, asRNA:CR44375, Ns2, POSH, Oxp, P32, lncRNA:CR44417, CG10927, CG42697, Atg7, Sec6, CG7137, CG7744, hpo,
PCNA, dgt3, Prosalpha3, RpS24, Art7, CG43659, eIF2Bdelta, roh, Mtpbeta, or, CG34213, CG3163, HSPC300, Rap2l, tamo, Samtor, egg, CG1231, Patj, CG1317, CG8993, CG16753, eIF5B, mge, CG11586,
VhaM9.7-a, blanks, Eaf6, CG14829, BHD, INE-1{}6184, syd, Srp9, mthl7, Uxs, Pex2, Mcm7, mRpL12, smg, CG5087, CG4080, Nf-YA, Bet3, defl, nbs, Ciz1, iPLA2-VIA, scramb1, Rbfox1, Aps,
viaf, CG5645, Atg12, CR14117, AIMP2, fwe, Diap1, hpRNA:CR33940, INE-1{}5190, ash1, Taf6, Gabat, Tom20, Lamtor1, CG7611, Rpn10, CRIF, SMC5, INE-1{}3214, INE-1{}4519, Parp1, Gnf1, elm, MED27, Rm62,
CRAT, CG42564, nxf4, alpha-Est1, mRpL19, IscU, CG8379, ScsbetaA, Rpt3R, Alg12, CG11722, mtTFB2, Leash, Aos1, Srlp, Not10, Orc2, put, His4r, Rad17, BigH1, Rrp6, CG33331, CG33332, Kpc1,
CG42542, CG6171, nsl1, rec, Bin1, sra, CSN5, CG42232, Mettl4, modSP, INE-1{}5717, sll, Prx5, CG7215, wrd, fru, CG34283, 1360{}4813, CG5250, Polr2M, Vha13, Pi3K92E, rtet, Sec15, Obp93a,
Ice2, Mitofilin, mRpL35, CG34149, Rpn7, AP-2mu, tHMG2, wge, unk, SdhD, RpS19b, CG5854, Apc2, mRpS24, twin, cav, CG6695, CG31125, CG31126, CG11168, FBgn0265189, FBgn0265190, CG31109, Kdsr, CG11858,
asRNA:CR46099, wdb, Hsdl2, Hrb98DE, jockey{}2957, jockey{}1450, Mgat2, RpS28a, Sry-delta, wts, dj-1beta, CstF50, CG11563, PMCA, Eph, 1360{}1533, INE-1{}2904, INE-1{}3327, INE-1{}3958, INE-1{}5483, INE-1{}5485, pck, mip130, Edem1, PIG-K
